Shimwellia blattae DSM 4481 = NBRC 105725: curated Gene Ontology annotations
Source: UniProt-GOA
Evidence codes: ISS sequence or structural similarity

NAD binding (molecular function, GO:0051287)
- gapA (Glyceraldehyde-3-phosphate dehydrogenase): enables, ISS

glyceraldehyde-3-phosphate dehydrogenase (NAD+) (phosphorylating) activity (molecular function, GO:0004365)
- gapA: enables, ISS
